# recombinase activator activity

Organism: Dictyostelium discoideum
Source: Gene Ontology annotations
Aspect: molecular function
Evidence codes: IBA biological aspect of ancestor

Binds to and increases the activity of a recombinase.

Genes annotated directly (1):
- hop2 (hypothetical protein): enables, IBA

Identifier: GO:0120230
Parent terms: is a enzyme activator activity
